Organism: Homo sapiens
Source: Probes & Drugs

Targets (7):
- MAPT (microtubule associated protein tau): biochemical pActivity 4.75
- HPGD (15-hydroxyprostaglandin dehydrogenase): biochemical pActivity 4.55
- CYP3A4 (cytochrome P450 family 3 subfamily A member 4): biochemical pActivity 4.5
- ALDH1A1 (aldehyde dehydrogenase 1 family member A1): biochemical pActivity 4.42
- KDM4E (lysine demethylase 4E): biochemical pActivity 4.55
- FFP: biochemical pActivity 4.95
- FBXO3 (F-box protein 3): biochemical pActivity 4.95

Compound: PD075291
